HEC151
Homo sapiens, Harmonizome dataset CCLE Cell Line Gene CNV Profiles

cell line derived from endometrium (Cancer Cell Line Encyclopedia)

Set type: cell line
Association: gene-cell line associations by copy number variation of gene across cell lines
Measurement: copy number variation by microarray

High copy number (33):
SLC2A9, BOLA1, SV2A, GOLGA8A, MIR1233-1, MIR1233-2, DEPDC1B, FOXD4L6, ZNG1F, LOC440896, SHISAL2B, POLR3G, MBLAC2, LYSMD3, CETN3, ADGRV1, DDX11L10, DOCK8, ATP13A4, CDYL2, RHD, DUX4L7, MLXIP, PCDH10, ERC2,
B3GNT4, DIABLO, IL31, VPS33A, LRRC43, CEL, UCA1, CYP4F2

Low copy number (113):
- SMARCA1 (SNF2 related chromatin remodeling ATPase 1)
- APLN (apelin)
- CHD6 (chromodomain helicase DNA binding protein 6)
- PRR14 (proline rich 14)
- PLEKHG3 (pleckstrin homology and RhoGEF domain containing G3)
- SAMTOR (S-adenosylmethionine sensor upstream of mTORC1)
- ANGPT4 (angiopoietin 4)
- ZIC3 (Zic family zinc finger 3)
- PASD1 (PAS domain containing repressor 1)
- PTGS2 (prostaglandin-endoperoxide synthase 2)
- OSBPL6 (oxysterol binding protein like 6)
- SCP2 (sterol carrier protein 2)
- TNFRSF13C (TNF receptor superfamily member 13C)
- SHANK1 (SH3 and multiple ankyrin repeat domains 1)
- SDHAF2 (succinate dehydrogenase complex assembly factor 2)
- PLA2G4A (phospholipase A2 group IVA)
- C19orf81 (chromosome 19 open reading frame 81)
- BAHCC1 (BAH domain and coiled-coil containing 1)
- MIR1306 (microRNA 1306)
- TPK1 (thiamin pyrophosphokinase 1)
- RRM2 (ribonucleotide reductase regulatory subunit M2)
- RORB (RAR related orphan receptor B)
- RBL2 (RB transcriptional corepressor like 2)
- VCAN (versican)
- DGCR8 (DGCR8 microprocessor complex subunit)
- DBN1 (drebrin 1)
- PRR7 (proline rich 7, synaptic)
- PFN3 (profilin 3)
- F12 (coagulation factor XII)
- PRR7-AS1 (PRR7 antisense RNA 1)
- GRK6 (G protein-coupled receptor kinase 6)
- B4GALT7 (beta-1,4-galactosyltransferase 7)
- FAM193B (family with sequence similarity 193 member B)
- TMED9 (transmembrane p24 trafficking protein 9)
- DDX41 (DEAD-box helicase 41)
- PDLIM7 (PDZ and LIM domain 7)
- DOK3 (docking protein 3)
- MIR4710 (microRNA 4710)
- VESTAR (VEGFC mRNA stability associated lncRNA)
- INF2 (inverted formin 2)
- SIVA1 (SIVA1 apoptosis inducing factor)
- ZBTB42 (zinc finger and BTB domain containing 42)
- AKT1 (AKT serine/threonine kinase 1)
- ADSS1 (adenylosuccinate synthase 1)
- MKLN1 (muskelin 1)
- SLC34A1 (solute carrier family 34 member 1)
- FGFR4 (fibroblast growth factor receptor 4)
- CEP170B (centrosomal protein 170B)
- PLD4 (phospholipase D family member 4)
- AHNAK2 (AHNAK nucleoprotein 2)
- KIF3A (kinesin family member 3A)
- RBMY3AP (RNA binding motif protein Y-linked family 3 member A, pseudogene)
- TP63 (tumor protein p63)
- RGS14 (regulator of G protein signaling 14)
- PRELID1 (PRELI domain containing 1)
- MXD3 (MAX dimerization protein 3)
- LMAN2 (lectin, mannose binding 2)
- RAB24 (RAB24, member RAS oncogene family)
- LOC202181
- ZNF346 (zinc finger protein 346)
- CLBA1 (clathrin binding box of aftiphilin containing 1)
- UIMC1 (ubiquitin interaction motif containing 1)
- ACTN2 (actinin alpha 2)
- TMPRSS11E (transmembrane serine protease 11E)
- TRPS1 (transcriptional repressor GATA binding 1)
- NCOR2 (nuclear receptor corepressor 2)
- SCAPER (S-phase cyclin A associated protein in the ER)
- BEND6 (BEN domain containing 6)
- GOLGA8S (golgin A8 family member S)
- KIAA1586 (KIAA1586)
- ZNF451 (zinc finger protein 451)
- PI4KAP1 (phosphatidylinositol 4-kinase alpha pseudogene 1)
- TMEM191B (transmembrane protein 191B)
- RIMBP3 (RIMS binding protein 3)
- ATP8A2 (ATPase phospholipid transporting 8A2)
- FNDC3B (fibronectin type III domain containing 3B)
- ERG (ETS transcription factor ERG)
- NBPF9 (NBPF member 9)
- PFN1P2 (profilin 1 pseudogene 2)
- LOC653513 (phosphodiesterase 4D interacting protein-like)
- PEPD (peptidase D)
- SLC25A21 (solute carrier family 25 member 21)
- SSBP2 (single stranded DNA binding protein 2)
- CASC15 (cancer susceptibility 15)
- ADAMTS6 (ADAM metallopeptidase with thrombospondin type 1 motif 6)
- NSD1 (nuclear receptor binding SET domain protein 1)
- MSN (moesin)
- WDR88 (WD repeat domain 88)
- OCRL (OCRL inositol polyphosphate-5-phosphatase)
- FARS2 (phenylalanyl-tRNA synthetase 2, mitochondrial)
- CWC27 (CWC27 spliceosome associated cyclophilin)
- ZNF468 (zinc finger protein 468)
- LOC642846 (DEAD/H (Asp-Glu-Ala-Asp/His) box polypeptide 11-like)
- RET (ret proto-oncogene)
- GATB (glutamyl-tRNA amidotransferase subunit B)
- PHF19 (PHD finger protein 19)
- LINC03122 (long independently transcribed non-coding RNA 3122)
- ZSWIM6 (zinc finger SWIM-type containing 6)
- TRAF1 (TNF receptor associated factor 1)
- POTEF (POTE ankyrin domain family member F)
- KLHL11 (kelch like family member 11)
- KLHL10 (kelch like family member 10)
- NT5C3B (5'-nucleotidase, cytosolic IIIB)
- ACLY (ATP citrate lyase)
- CDH23 (cadherin related 23)
- ASAH2 (N-acylsphingosine amidohydrolase 2)
- BRI3BP (BRI3 binding protein)
- FAM86B1 (family with sequence similarity 86 member B1 (gene/pseudogene))
- ALPK2 (alpha kinase 2)
- MYO16 (myosin XVI)
- SFTPA1 (surfactant protein A1)
- TAFA5 (TAFA chemokine like family member 5)
- PPP2R2C (protein phosphatase 2 regulatory subunit Bgamma)
